GO term: negative regulation of hydrogen peroxide metabolic process
Species: Bos taurus
Database: Gene Ontology annotations
Description: Any process that decreases the frequency, rate or extent of the chemical reactions and pathways involving hydrogen peroxide.
Identifier: GO:0010727
Synonyms: negative regulation of hydrogen peroxide metabolism
Parent terms: is a regulation of hydrogen peroxide metabolic process; is a negative regulation of reactive oxygen species metabolic process
Regulates: negatively regulates hydrogen peroxide metabolic process
Aspect: biological process
Evidence codes: IEA electronic annotation

Genes annotated directly (1):
- HDAC6 (histone deacetylase 6): involved in, IEA
